Compound: beclometasone dipropionate
Species: Homo sapiens
Database: DrugCentral

Targets (6):
- NR3C1 (nuclear receptor subfamily 3 group C member 1): agonist; mechanism of action; pKi 8.427; nuclear hormone receptor
- ADGRG3 (adhesion G protein-coupled receptor G3): agonist; pEC50 8.5; gpcr
- IL5 (interleukin 5): pIC50 4.57; cytokine
- PGR (progesterone receptor): pIC50 7.55; nuclear hormone receptor
- MMP9 (matrix metallopeptidase 9): pIC50 5.7; enzyme
- NR3C2 (nuclear receptor subfamily 3 group C member 2): pEC50 8.32; nuclear hormone receptor
